Kinase: STK11 (serine/threonine kinase 11)
Species: Homo sapiens
Database: KEA3, ARCHS4.coexp library
Content: genes co-expressed with the kinase across public RNA-seq samples

Co-expressed genes (300):
ABCA7, ABHD17A, ACIN1, AGPAT3, AKAP8L, AKT1, AKT1S1, ANAPC2, ANK1, AP2A1, AP3D1, APH1A, ARAP1, ARFGAP1, ARHGAP4, ARHGAP45, ARHGDIA, ARHGEF1, ARHGEF18, ARHGEF2, ATAD3A, ATXN2L, ATXN7L3, BAG6, BAX,
BSG, BTBD2, CABIN1, CACTIN, CAPN15, CARM1, CCAR2, CDC34, CENPB, CHERP, CHMP4B, CHPF2, CIZ1, CLASRP, CLCN7, CLUH, CMTR1, CNOT3, CPSF1, CSK, CSNK1D, CSNK1G2, CTBP1, CTDNEP1, CTDSP1,
DAPK3, DAZAP1, DCAF15, DDX54, DGCR2, DGKQ, DGKZ, DHX34, DHX37, DNAJC5, DNM2, DUS1L, DVL1, EEF2, EFHD2, EHBP1L1, EIF4G1, EML3, ENGASE, ERF, ESRRA, FAM193B, FAM53B, FBRS, FBRSL1,
FBXL19, FBXW5, FLII, FOXO4, FURIN, FZR1, GAK, GATAD2A, GCN1, GIGYF1, GLYR1, GMIP, GNAI2, GNB2, GRINA, GRK2, GRK6, GSK3A, H1-10, H2AX, HDAC10, HDAC7, HDGF, HIRA, HNRNPL,
HNRNPUL1, HNRNPUL2-BSCL2, HSF1, IMPDH1, INCENP, INF2, INO80E, INPPL1, INTS1, IRAK1, IRF2BP1, ISY1-RAB43, KDM4B, KDM5C, KHSRP, KIAA2013, KLF13, KLF16, KMT2B, KMT2D, LDB1, LEMD2, LENG8, LMF2, LMNB2,
LONP1, LRCH4, LRFN4, LRP10, LRP3, LSM14B, LZTS2, MAP2K2, MAP2K7, MAP3K11, MAP7D1, MAPK8IP3, MAPKAPK2, MARK2, MAZ, MBD3, MED25, MFN2, MGAT4B, MIB2, MID1IP1, MINK1, MKNK2, MLLT1, MLLT6,
MOGS, MTA1, MTA2, MXD4, MYBBP1A, MYH9, MYO9B, NACC1, NADK, NATD1, NBEAL2, NCLN, NCOR2, NDOR1, NELFB, NEURL4, NFE2L1, NOP53, NOP9, NUCB1, NUMA1, OGFR, PACS1, PARP10, PBX2,
PCNX3, PFKL, PGAP6, PHRF1, PIEZO1, PIGQ, PIK3R2, PITPNM1, PKD1P1, PKN1, PLCB3, PLEKHM2, PLXNB2, PNPLA6, POLD1, POLRMT, PPP1R12C, PPP1R9B, PPP6R1, PPP6R2, PRKACA, PRKCSH, PRR12, PRRC2A, PTPA,
R3HDM4, RAB35, RABL6, RANGAP1, RAPGEF1, RARA, RAVER1, RBM38, RECQL4, REPIN1, REXO1, RFNG, RHOT2, RNF187, RNF40, RNF44, RPS6KA4, RXRA, SART1, SBF1, SBNO2, SCAF1, SCRIB, SDF4, SEPTIN9,
SETD1A, SF1, SF3A2, SH3BP1, SH3BP5L, SH3GL1, SH3GLB2, SIPA1, SKI, SLC2A4RG, SLC38A10, SMARCD2, SMG5, SNAPC4, SNRNP70, SREBF2, SRRM2, SRRT, STAT6, STK40, STRN4, SUN2, SUPT6H, SYMPK, SZRD1,
TAOK2, TBC1D10B, TCF3, TCIRG1, TELO2, TEPSIN, TFE3, TGFB1, TLE5, TLN1, TMEM259, TNK2, TNRC18, TRAF7, TRIM28, TSPAN17, TTLL12, TYK2, U2AF2, UBALD1, UBALD2, UBE2M, UBTF, UBXN6, ULK1,
UPF1, USF2, USP19, VARS1, VASP, WDR81, WDTC1, XAB2, XPO6, ZBTB7B, ZC3H7B, ZDHHC8, ZER1, ZFTRAF1, ZMIZ2, ZNF282, ZNF316, ZNF512B, ZNF598, ZNF646, ZNF768, ZNF777, ZNF787, ZNF865, ZSWIM8
